Gene list: Hepatoblastoma (HP:0002884)
Species: Homo sapiens
Database: Enrichr library Human Phenotype Ontology
Set type: genes associated with a phenotype
Resource: http://www.human-phenotype-ontology.org/

Genes (9):
- SLC37A4 (solute carrier family 37 member 4)
- SETBP1 (SET binding protein 1)
- H19 (H19 imprinted maternally expressed transcript)
- KCNQ1OT1 (KCNQ1 opposite strand/antisense transcript 1)
- NSD1 (nuclear receptor binding SET domain protein 1)
- GPC3 (glypican 3)
- CDKN1C (cyclin dependent kinase inhibitor 1C)
- APC (APC regulator of Wnt signaling pathway)
- GPC4 (glypican 4)
